lateral attachment of mitotic spindle microtubules to kinetochore
Schizosaccharomyces pombe, Gene Ontology annotations

The cellular process in which sister chromatids become laterally attached to spindle microtubules as part of mitotic metaphase plate congression. Attachment precedes migration along microtubules towards the spindle equator (metaphase plate).

Identifier: GO:0099607
Parent terms: is a attachment of mitotic spindle microtubules to kinetochore
Aspect: biological process
Evidence codes: IMP mutant phenotype

Genes annotated directly (1):
- klp5 (kinesin-8 family plus-end directed microtubule motor Klp5): involved in, IMP PMID:12426374
